Organism: Homo sapiens
Source: Enrichr library Rummagene kinases
Set type: gene sets mined from supplementary tables of open-access papers
Resource: https://rummagene.com/

Genes (555):
ABCB1, ABCB7, ABHD12B, ABHD17A, ACIN1, ACLY, ACO2, ACOT4, ACTR3, ADAMTS15, ADSL, ADSS2, AHCY, ANAPC11, ANAPC4, ANAPC5, ANKRD11, AP1G1, API5, APOA1, ARF4, ARHGDIG, ARL14EP, ARNT, ARPC2,
ASB12, ASCC3, ASCL3, ASH2L, ASXL2, ATAD3A, ATAD3B, ATAD3C, ATOSA, ATP5F1A, ATP5F1C, ATP5PD, ATP5PO, ATP6V0C, ATR, AURKB, BAP1, BARD1, BATF, BICRAL, BMS1, BOD1L1, BRCA1, BRCA2, BRD1,
BTF3, BUB3, C8orf44-SGK3, CARM1, CBFB, CBX3, CC2D2B, CCAR1, CCDC22, CCDC24, CCDC6, CCND1, CCNT1, CD4, CDC26, CDC37, CDC7, CDK12, CDK6, CDK9, CDV3, CEBPG, CENPC, CENPE, CFDP1,
CHD2, CHD4, CHEK1, CHRND, CIP2A, CKM, CKS1B, CLASP1, CLEC2L, CLTC, CMPK1, CMTR1, CNEP1R1, CNOT3, CNOT9, COG3, COL8A2, COPS3, COX11, COX18, COX4I1, CPSF2, CREB3L3, CREBBP, CRLS1,
CRTAC1, CSNK1A1, CSTF1, CT45A1, CT45A10, CT45A2, CT45A3, CT45A5, CT45A6, CT45A7, CT45A8, CT45A9, CTPS1, CXXC1, DBF4, DCTN6, DCUN1D4, DDX10, DDX3X, DDX42, DDX5, DEK, DHFR, DHFR2, DHPS,
DHX15, DHX30, DHX9, DKC1, DMAC1, DMXL1, DNA2, DNAJC11, DNMT1, DOT1L, DPY19L2, DPY19L2P1, DPY19L2P2, DPY30, DRAP1, DTL, DYNLRB1, EHMT1, EHMT2, EIF3H, EIF5A, EIF5AL1, ELAVL1, ELF2, ELOC,
ELP4, ELP6, EMC2, EMC9, EMG1, ERG28, ERH, ERICH6, ETS1, EXOSC10, FAU, FBXO42, FBXW11, FILIP1L, FIP1L1, FUS, FZD10, GABPB1, GAR1, GARNL3, GART, GCN1, GLUD1, GLUD2, GOLGA3,
GPR45, HARS1, HAUS7, HAVCR1, HCFC1, HDAC3, HIRA, HJURP, HLA-DMA, HNRNPA2B1, HNRNPL, HNRNPM, HOXD4, HSCB, HSD17B10, HSF1, HUWE1, IDH3A, IFNG, IGF1R, IL11, IL38, INO80, IRAK2, IRS1,
ISCU, ISLR2, ITGA9, IWS1, KATNBL1, KDM4B, KDM4C, KDM5D, KHDC1, KHDC1L, KHSRP, KIF14, KIF18A, KIF23, KMT2A, KRR1, KRT76, LAMTOR5, LDHD, LETM1, LRPPRC, LSM12, LSM7, LYSMD3, MAD2L1BP,
MAK16, MAPK1, MAPK3, MARCHF3, MARCHF6, MATR3, MBD2, MBD6, MCM6, MCM7, MCPH1, MED14, MED25, METTL26, MFAP1, MID1, MIDEAS, MIMS2, MMD, MOB4, MPHOSPH10, MPHOSPH6, MRPL11, MRPL3, MRPL30,
MRPL38, MRPL58, MRPS10, MRPS15, MRPS9, MTA2, MTCH2, MTG2, MUC13, MUC4, MYBBP1A, NAA15, NCAPG, NCAPG2, NCAPH, NCAPH2, NCOA6, NDC1, NDN, NDUFA9, NDUFB5, NDUFS7, NDUFV1, NEDD4L, NEK1,
NELFB, NFRKB, NFYC, NHP2, NKX2-1, NLRC4, NLRP6, NOC4L, NOL10, NONO, NOP14, NOP9, NRBP1, NSD2, NSF, NSL1, NUBP2, NUDT10, NUDT11, NUFIP2, NUP133, NUP153, NUP188, NUP214, OGDH,
OPA1, OR10A2, OR10A5, OR10AG1, OR11G2, OR1A1, OR1A2, OR1N1, OR4X2, OR52E6, OR52E8, OR6Y1, OR9G1, OSGIN2, OXLD1, PABPN1, PAICS, PALB2, PAX7, PCNA, PDPK1, PDPK2P, PDPR, PDZD2, PFAS,
PFDN1, PHF8, PIAS1, PICK1, PIM3, PITX1, PKD2L1, PNPT1, POLD2, POLM, POLQ, POLR1A, POLR2J, POLR2J2, POLR2J3, PPM1D, PPP1R8, PPRC1, PRDM14, PRKCD, PRKDC, PRMT1, PRMT8, PRP4K, PRRC2A,
PRXL2A, PSIP1, PSKH1, PSMA5, PSMC4, PSME3, PTGES3, PTGFRN, PTP4A1, PTPN1, QDPR, QKI, QRSL1, RACK1, RAD17, RAD9A, RAE1, RAF1, RANBP1, RANBP2, RANBP3, RAPGEF1, RBBP4, RBBP5, RBBP7,
RBBP8, RBIS, RBM10, RBM28, RBM4, RECQL4, RHEBL1, RIF1, RMND5A, RMP64, RNF20, RNF34, RPA3, RPAP2, RPL14, RPL24, RPL31, RPL36, RPL37A, RPL37AP8, RPL7L1, RPL9, RPLP1, RPS11, RPS13,
RPSA, RPSA2, RPTOR, RRN3, RRN3P2, RRP12, RTTN, SAFB2, SCAP, SCFD1, SDCBP, SDHA, SERBP1, SETD1B, SETD2, SETD5, SGK3, SGO1, SIN3A, SLC11A2, SLC25A34, SLC29A1, SLTM, SMAD4, SMARCA4,
SMARCA5, SMARCB1, SMARCC2, SMARCE1, SMG1, SMG7, SNRNP40, SNRNP70, SNRPC, SNRPD2, SNRPD3, SNU13, SNW1, SOWAHA, SOX5, SP110, SPATA31E1, SPEN, SPPL2A, SRCAP, SREBF1, SRF, SRP54, SRRM1, SRSF11,
SRSF6, SSB, SSBP1, ST8SIA6, SUPT16H, SUPT20H, SUPV3L1, SUZ12, SYNCRIP, TAF12, TAF2, TAF3, TAF4, TANGO6, TARDBP, TBL3, TBPL1, TDRP, TEAD1, TEFM, TEX22, TFDP1, TFDP3, THOC3, TICRR,
TIMM50, TLCD3B, TLK2, TLN1, TMA7, TMA7B, TMED2, TMEM200A, TMEM254, TMEM258, TMEM273, TMEM33, TNPO1, TOMM40, TOP1, TOPBP1, TRA2B, TRIM28, TTC14, TUBGCP2, TUBGCP4, TUFM, TYMS, UBA5, UBAP2L,
UBE2D3, UBE2H, UBE4B, UPF2, UPK3BL1, UQCC6, UQCRC1, UQCRQ, URB1, USP1, USP37, USP39, UTP14A, UTP14C, VARS2, VBP1, VCP, WDR12, WDR48, WDR5, WDR59, WDR82, WFDC10A, WFDC10B, WNK1,
WWTR1, XAB2, XRN1, XRN2, YARS1, YARS2, YTHDC1, YY1, ZFP36L2, ZFR, ZMAT2, ZMIZ1, ZMYND11, ZMYND8, ZNF267, ZNF367, ZNF486, ZNF506, ZNF679, ZNF687, ZNF722, ZNF735, ZNF836, ZNF841, ZNF865,
ZNF879, ZRSR2, ZRSR2P1, ZSCAN25, ZYG11A

Gene list: PMC6615864-elife-46793-supp1.xlsx-Fig 3B GW PDS genes-Gene MASTL
Study: PMC6615864
